# positive regulation of neurogenesis (GO:0050769)

Organism: Drosophila melanogaster
Source: FlyEnrichr library GO Biological Process GeneRIF
Set type: genes linked to the term through PubMed papers that mention both

Genes (16):
- 3772492
- amx (almondex)
- B-H1 (BarH1)
- B-H2 (BarH2)
- Egfr (Epidermal growth factor receptor)
- ey (eyeless)
- fru (fruitless)
- gcm (glial cells missing)
- N (Notch)
- Nlg4 (Neuroligin 4)
- Pc (Polycomb)
- Rbfox1 (RNA-binding Fox protein 1)
- Su(H) (Suppressor of Hairless)
- svp (seven up)
- tkv (thickveins)
- trx (trithorax)
